Cxxc1 (CXXC finger protein 1) (part 1 of 3)
Mus musculus, TFLink, small- and large-scale evidence

Targets (8716):
Pou2f2, Nvl, Zfp148, Mkrn1, Ctif, Dolpp1, Akt3, Prkdc, Flt3, Zfp784, Atf7ip, Pitpna, Gstt1, Nab2, Asb8, Cep170, Focad, Dpp3, Arl4c, Plekhh2, Lrwd1, Arhgap31, Dbp, Eloc, Gas7,
Rab8b, Larp6, Syt12, Zfp672, Zfp874b, Ccl27a, Igfbp2, Sh3d19, Zfp451, Ube2g2, Snx8, Zfp641, Fbxw11, Rcsd1, Slc20a1, Mga, Copa, Ndufa10, Gorasp2, Man1b1, Decr2, Polr3f, Cdh2, Xrcc5, Tmem232,
Fahd1, Llgl1, Sema4c, Sar1a, Phb2, Cebpg, Hs6st1, H2bc4, Tmem198b, Cmtr2, Svil, Dlec1, Dusp28, Slitrk2, Ccdc163, Myl6, Jpt1, Snx5, R3hdm4, Churc1, Fam135b, Chd4, Rab21, Lrp5, Grb14,
Cct4, Ears2, Zfp143, Cpsf4, Stom, Ankrd26, Cdk2ap1, Mdh1b, Mast4, Susd6, Slc38a2, Arrb1, Bhlha9, Crbn, Tmem87a, Pard3b, Poldip3, Nav2, Spata2, Rbm28, Galk2, Fubp3, Eme1, Gpr12, Txn2,
Thap11, Ndufa6, Klhdc9, Pcdh9, Atic, Wdr90, Tm9sf1, Tfb1m, Sec62, Dkc1, Dok6, Acot13, Cwc25, Sertm1, Tmem170b, Rsad1, Npl, Scaf1, Tank, Pmp22, Synpr, Itsn2, Stat5b, Rad17, Wfs1,
Tomm6, Guf1, Hars2, Osbpl7, Tubgcp3, Rpl27, Arhgdia, Ascc2, Smpd2, Map3k3, Ube4b, Synj2, Clcn2, Wipi1, Ube2q2, Ap3m1, Ripk2, Epm2aip1, Aqr, Gtf2h1, Cisd2, Mrm1, Rab6b, Ints8, Mettl14,
Nudt17, Fcor, Dnajc15, C1galt1, Prkx, Trmt1, 8030441M13Rik, Triqk, Cpap, Gtf3c6, Cdr2, Rap2a, Trim28, Syt11, Prr16, Usb1, Pigz, Tlcd2, Ttc8, Plekhh1, Ddx59, Nkapl, Eny2, Zbtb41, Tmem43,
Sirpa, Stk39, Lrrc28, Edf1, 1110004F10Rik, Ddx3x, Dmxl2, Rundc3a, Retsat, Ubp1, Eipr1, Nanos1, Ip6k1, Tmem218, Ubb, Prpf38b, Zbtb2, Srfbp1, Slu7, Ndufaf3, Rmnd1, Lnx2, Cdc34, Nars1, Slc66a1,
Them4, Eps15l1, Dnajb4, Samd10, Actg1, Bod1l, Lpcat2, Hspa2, Aloxe3, Bloc1s1, Rfng, Mesd, Dnajb5, Phpt1, Son, Parn, Pten, Rbm18, Foxp1, Zfp128, Dock6, Sepsecs, Smc4, Ccnq, Inhca,
Rmdn3, Agbl2, Kcnd1, Pfkl, Zfp408, Ddx52, Mob2, Nadk2, Sgcz, Phf14, Wdr77, Syt3, Znrd2, Frzb, Usp46, Rnf112, Anxa4, Ikbip, 4933408J17Rik, Ercc2, Rin2, Snrpa1, Ap1s1, Nrros, Gsr,
Tmem169, Crebrf, Dusp22, Psmd1, Cntln, Spout1, Znrf2, Htatsf1, Gtpbp4, Antxr1, Lyrm9, Casd1, Wasl, Fam171a1, Gm28047, Sema3f, Ifit2, Rtraf, Krabd3, Epb41l3, Tomm20, H2ac21, Mrpl33, Cep70, Lgmn,
Acbd7, Gpn3, Rpl37, Haus5, Polr2i, Specc1l, Kifc5b, Panx2, Krr1, Vmp1, Arpp19, Zdhhc3, Psd3, Masp1, Pcx, Mrpl19, Apba1, Rbm26, Golm2, Znrf3, Asb7, Bop1, Zfp738, Fastkd1, Rabgef1,
Bod1, Ginm1, Mt3, Pura, Pggt1b, Suv39h2, Adcy5, Hltf, Gltp, Sav1, Timm9, Phf3, Lrp3, Gipc1, Por, Mex3d, Arhgap33, Lmbrd2, Sqor, Zfp811, Dcaf10, Soat1, Mrpl46, Guk1, Ltbp1,
Fzd1, Cyp4f17, Map2k1, Me2, Riox2, Rplp0, Pms2, Pip5k1b, Ppih, Cpne6, Yif1b, Hras, Tnfrsf13c, Vps26b, Marf1, Calr3, Hs3st5, Capn1, Gm28778, Rara, Gpatch11, Strbp, Akain1, Ap3s1, Ptpdc1,
Dipk1c, Cdc25a, 4933430I17Rik, Rock1, Smc2, Atrn, Cdk16, Actn4, Lrrc8b, Commd5, Cyp51, Zfp846, Metrnl, Kcnj12, Zfp280b, Gas2l1, Mgst3, H2ac18, Tspan15, Fgf1, Foxp4, Tmem50b, Ado, Pias2, Cul4b,
Cacnb3, Tmem67, Atp5mc2, Zfpl1, Gtf2a2, Cdk8, Fuca1, Cit, 4930522L14Rik, Smarcd3, Rnmt, Mprip, Slc44a1, Atn1, Usp6nl, Pkia, Yae1d1, Setd6, Kif18b, Mrpl23, Sap30bp, Tspan14, Srd5a3, Tmem53, Irs1,
Tmem263, Lipt2, Nbea, Ift27, Lrfn4, Pnisr, Aldh7a1, Psmc3ip, Zfp292, Atrip, Prickle2, Fam169a, 1700064H15Rik, Apc, Rfx1, Sgtb, Xkr7, Reep4, Fchsd2, Samd12, Prkab1, Ap1s3, Sec11c, Nup210, Mphosph8,
Slc3a2, Nudt6, Plekhj1, Esr2, Cyb5rl, Synpo, Gm9936, Kif13a, Bap1, Ubxn8, Unc119, Tbc1d25, Nipal2, Gtf3c1, Tsc22d2, Rnft1, Rpa3, Rap1b, Rab6a, Eepd1, Zmiz1, Gosr1, Zzef1, Ppfia3, Lonp2,
Egfr, Taf6l, Phka2, Eif3d, Zfp712, Ints1, Dhx38, Plpp7, Dusp12, Ppip5k1, Senp3, Slc25a39, Actn1, Marchf4, Mok, Pdha1, Xkr8, Sec23ip, Mtfp1, Cwf19l1, Cntnap2, Nkapd1, Lrp2bp, Zfyve1, Nfasc,
Cdkn1b, Ccdc146, Slc35a5, Bltp3b, Dnaja2, Trap1, Cndp2, Jam2, Zbtb8os, Brox, Gga3, G2e3, Far1, Sec31a, Rhot2, Yaf2, Saxo2, Rims1, Accs, Upf2, 9530068E07Rik, Chst5, Tbc1d20, Zmym4, D030025P21Rik,
Zswim9, Ptges3l, Ppp2r5c, Fkbp2, Abhd4, Spata17, Clta, Nipa2, Lacc1, Mpv17l, Hspb2, Pigk, Patl1, Fbxl17, Bend5, Tut7, Ccdc127, Pcyt1a, Rps6ka5, Josd1, Ncdn, Hsd17b12, Arl6ip1, Pttg1ip, Nfkbid,
Ypel4, Golga1, Mxd1, Atoh7, Frem2, Cenpo, Tcp11l2, Tomm40, Lmbr1l, Aldh6a1, Dnali1, Ldlrad4, Serpinb6a, Idh3g, Syngap1, Fto, Coro7, Ino80, Hs3st1, Rad21, Ubtd2, Suclg1, Erbin, Jazf1, Fzd3,
Zmym3, Stx17, Zfp740, Ikzf4, Tnfaip8l1, Zfp664, Pcgf1, Desi1, Galnt7, Plscr3, Tardbp, Pkd1, Pole4, Armc9, Arrdc1, Zfp943, Peli2, Ankrd13c, AW554918, Intu, Pwwp3b, Exosc10, AI987944, Dnmt1, Hvcn1,
Rhoq, Chac1, Fkbp15, Tbc1d12, Ckmt1, Mfsd6, Shc4, Dda1, Chuk, Nsun4, Ankrd34b, Pnpla8, Ift70a1, Otud7b, Cmtm4, Sema6c, Mindy1, Sf3a1, Hsf4, Ddx18, Asl, Dph1, Cep250, Stau1, Ptpn14,
Sh2d3c, Mvk, Tgoln1, Lnpk, Gid8, Usp8, Nipbl, Hexim2, Rasl11b, Tssk6, Meak7, Cops3, Cdk20, Ankrd45, Slc19a2, Nip7, Ctnna1, Eml2, Ugdh, Thada, Brd3, Rtkn, Ost4, Pus7, Plekhd1,
Noc3l, Ninl, Pak1ip1, Ccsap, Axdnd1, Fuz, Bmper, Hnrnpul2, Tnfsf12, Taco1, Lrrk2, Ldah, Fhip2a, Alg13, Atl3, Ncam1, Pak5, Kdm5a, Fank1, Grm2, Flii, Fyco1, Ptpn11, Rabgap1, Trim27,
Ell3, Tm2d1, Ndufb7, 2310022A10Rik, Gm9903, Zfp788, Szrd1, Plod2, Ralbp1, Fam168b, Elavl4, Aldoc, Mical1, Tbc1d23, Irak1bp1, Pradc1, Git1, Pabpn1, Slc39a13, Ddx50, Sqle, Rp9, Ybx3, Uqcrh, Ampd2,
Senp5, Cdc26, Top2b, Dnajb14, Zhx3, Csnk2a1, Ezr, Kalrn, Kcnu1, Ttc7b, Copg2, Dpy19l1, Nuak2, Rnf220, Runx2, Nfkb2, Ogfr, Ppp2r3a, Ganc, Gls2, Wapl, Cd274, Ska1, Cat, Rpl7l1,
Rpl22l1, Cyth1, Ccdc77, Mfsd11, Rev1, Galnt3, Ubl4a, Ankrd35, Supt16, Extl2, Gm21992, Glul, Blvrb, Gng2, Zmynd8, Rab37, Kazald1, Cope, Tnik, Disp1, Hnrnph3, Slf2, Polr3c, Mapk1ip1l, Phf13,
Prdm9, Tmeff2, Zfp938, Ovca2, Lpin2, Fbxl5, Dmtf1, Mcc, Cltc, Iba57, Sap30, Trpm7, Cnbp, Zfp169, Aph1c, Mettl6, Ripor2, H2bc9, Mtg2, Riok2, Mastl, Pepd, Ddi2, Garem1, Plk3,
Pcyt2, Bcl2l1, Gigyf2, Dlgap1, Gsn, Septin11, Taf1b, Rragc, Angel2, Unkl, Pcdhga10, Tenm2, Asph, Mertk, Fnip2, Dnaaf19, Zfp820, Hcn4, Iqch, Dctpp1, Zfp62, Nup54, Tas1r1, Prr14, Pcsk7,
Spsb4, Usp45, Fam3c, Zkscan1, Lrpprc, Cyp2d22, Tafa5, Etfdh, Mthfr, Rab14, Pde8b, Pdcd1, Smim14, Xrcc6, Psmd11, Oser1, Shf, Cdnf, Arpin, Ddt, Abhd17a, Chtop, Coq8b, Agpat3, Cd63,
Lsm1, Mgme1, Zfp622, Adgrb3, Lef1, Rbp4, Trappc11, Dcdc2a, Polr3d, Shisa9, Impa2, Ubxn1, Igf1, Elavl2, Llph, Ap5b1, Ubxn7, Pvr, Rps6kb1, Mfap3l, Tex10, Epg5, Atp5pb, Il6ra, Zfp963,
Lyrm1, Anks1b, Pcdhgc4, Lzts1, Gnal, Gmppa, Cnot8, Dkk3, Arl15, Papolg, Etl4, Rdh12, Pgm5, Gm20431, Atxn2l, Fbxo10, Ints9, Ppargc1b, Arid4b, Gm11733, Ctsa, Tnfaip3, Ogfod2, Trappc2, Spc24,
Sptlc1, Set, Insig1, Nlgn2, Acot8, Hdac5, Bax, Lrrc7, Gng7, Sugp1, Ccdc47, Rpl26, Supt6, Lrr1, Hsph1, Gzf1, Zfp286, Sorcs1, Kcnd2, P3h1, Zfp319, Chek1, Stx16, Tunar, Selenoi,
Fbln7, Pak4, Tmem215, Pax6, Rmnd5b, Arfip1, Plxnb1, Ppp1cb, Grp, Crtap, Ccdc102a, Nrbf2, Snap91, Mapk8ip1, Uck2, Uqcr11, Fgfrl1, Aldh4a1, Dok2, Ubash3b, Bud23, Gnl3, Abhd13, Letmd1, Slk,
Dgkh, Slc7a2, H2ac13, Fhl4, Akr1a1, Acad9, Usp16, Ormdl2, Faap20, Shroom3, Git2, Dnaaf4, Sptssa, Sec63, Clasrp, Snn, Gm28044, Spns1, Tfam, Mocos, Ywhae, Ociad1, Stxbp2, Golga5, Tmem41a,
Lmna, Bbs2, Morn2, Caml, Slc24a2, Mrpl43, Scamp5, Rab5c, Chmp5, Mtrr, Dnajc8, Esam, Fam174a, Acvr2b, Ccdc9, Atp1a1, Stk38l, Nav1, St6galnac5, Fmn1, Dclre1a, Nfyc, Cd59a, Odad4, Atpsckmt,
Raph1, Pisd, Cbl, Mypop, Lin7a, 4930550C14Rik, Mrpl14, Fbxo21, Fam13b, Ndufa11, Dnlz, Tdrd7, Ndufa13, Tnfrsf19, Bspry, Cops6, Zcchc8, Uqcrc2, Cfap263, Mmp16, Mxd3, Mrpl17, R3hdm1, Ska3, Hecw2,
Copb2, Sfxn5, Fiz1, Lonp1, Ptgr3, Rnf166, Mrps16, Actr10, Snrnp200, H13, Cep128, Rasd2, Bri3, Misp3, Tmem151a, Sema6d, Morn5, Gm5447, Zswim6, Vps13d, Dedd, Slc25a10, Cep83, Tfg, Bcr,
Rtf1, Snx24, Usp28, Nsf, Bdkrb2, Neil2, L2hgdh, Zfp276, Txnip, Vcl, Zbtb11, Cep162, Cdk12, Zfp942, Mitf, Fhit, Cd2bp2, Ccdc150, Galns, Nf1, Nsmce4a, Osgep, Arl8b, Armc1, Zdhhc16,
Cwc22, Eef1d, Acvr2a, Inpp5a, Smad6, Cited4, Hp1bp3, Adk, Nfib, Nme4, Dab1, Ocel1, Smpd3, Hsd17b4, Nnt, Cdc7, Dusp14, Klhl15, Ola1, Polr2f, Cdkn3, Coq10b, Rnasel, Pard6a, Cenpa,
Haus3, Phactr2, Cog6, Grk6, Aven, Zc3h10, Mutyh, Mark2, Lrrtm2, Ppp1r9b, Afg1l, Trim32, Mepce, Zfp865, Fdft1, Higd1a, Pip5k1a, Ate1, Klf15, Rsl1, Hspb6, Matk, Nufip2, Fam217b, Zfp324,
Tmem151b, Rnf25, Ccnb1, Cstb, A130051J06Rik, Wars1, Sgsm3, Sv2b, Ccdc174, Pfn2, Usp33, Kif1a, Rpl10, Chmp6, Fkbp1a, Letm1, Coa6, Rnpep, Kif18a, Ipo13, Ccnf, Efcab12, Maf, Fhod1, Pacs2,
Lysmd3, Atp6v1h, Dtymk, Pik3r5, Xpo6, Vwa5b2, Ppp6r3, Mrto4, Mcl1, Cdk4, Nup85, Rad51ap2, Lysmd2, E2f5, Nell2, Myo6, Selenop, Pfn4, Plcl2, Abhd12, Ranbp2, Uckl1, Ghr, Dynlrb2, Pde1a,
Gatad2a, Fgf12, Sh3rf3, Slc35e2, Maneal, Crmp1, Mmd, Psip1, Iqub, Gfpt1, Gm43552, Cops7a, Pxmp2, Zfp512b, Limd1, Rictor, Vcpip1, Mlh1, Ndufa2, Gsk3b, Elp2, Mob4, Ndufb11, Katnip, Kbtbd3,
Eif4g3, Macrod1, Trmt112, Pfdn2, Tbc1d15, Brk1, Flnc, Satb2, Riox1, Nans, Ghitm, Tmem179b, Trappc14, Mrpl24, Ssbp2, Fndc3a, Dpm3, Tnfsfm13, Rhbg, Riok1, Adcy9, Col6a2, Rmp64, Mmp17, Emc1,
Ca8, Fbxw2, Prr35, Dhx32, Armcx5, Plau, Unc5a, Mthfd2l, Srp68, Adamts17, Mx2, Fbxo3, Polr3g, Tmem130, Acsl3, Slc37a3, Zbtb47, Rplp1, Chka, Polh, Atg4c, Mylip, Elof1, Mrpl52, Reep6,
Foxn2, Odc1, Dcaf11, Pmvk, Dusp10, Uba2, Msl1, Brpf3, Mast2, Ptpn9, Fut1, Nup107, Plk4, Mrpl58, Vipr2, Snx12, Speg, Nol12, Cdkl2, Fgf14, Tmbim4, Ninj1, Trps1, Aak1, Pdcd2l,
Slc2a3, Hsp90aa1, Atrx, Fam162a, Gabpa, Hap1, Mtpap, Erich3, Ppm1f, Mapk6, Foxo1, Clcn7, Sh2b3, P4ha1, Kdm1a, Zfp354a, Hsd17b14, Flywch1, Dtx3l, Zfhx2, Celf2, Ppp1r2, Pdzrn3, Zfp689, Zfp407,
Slc35e1, Lclat1, Dixdc1, Lpp, Nr1d2, Ugcg, Zkscan5, Adam11, Ap4e1, D5Ertd579e, Adipor1, Erbb2, Grm3, Kif20b, Cpsf1, Smim12, Sacm1l, Pacc1, H2ac22, Ubqln4, Mrps7, Zcchc2, Tdrd5, Pds5a, Pnn,
Sin3a, Igf1r, Rarb, Gramd2b, Nfat5, Iqgap3, Gm26938, Nuak1, Amigo2, Ahi1, Psmc2, Ppm1g, Mcrs1, Vps28, U2af1, Chac2, Tpra1, Ppp4c, Dhx9, Rras2, Orc1, Pcdh11x, Fam110b, Dlg2, Klhl5,
Nek7, Abtb1, Polrmt, Ppp2r5a, Ccdc62, Nemp1, Ttc4, Col9a2, Trmt1l, Cdc14a, Apmap, Slc39a3, Jmy, Mpdu1, Dld, Isg20l2, Prdm4, Ube2v2, Zfp706, Tecpr1, Mlst8, Ascc1, Lsm12, Vegfa, Spin1,
Bclaf3, Ttk, Slc8a2, Tpi1, Ak9, Cnep1r1, Daw1, Cdca7l, Pfdn4, Sh3pxd2b, Phf7, Mturn, Rab11fip4, Usp51, Mlxip, Nsun6, Bccip, Cdca7, Rxylt1, Gfm1, Zrsr2, Cox15, Zfp580, Ifnar1, Tulp3,
Hexim1, Psmb5, Cspg5, Myl4, Dhx15, Cnppd1, Chst12, Ccdc73, Kmt5a, Capn10, Etv3, Glis2, Mcts1, Spred3, Gtf2a1, Mrfap1, Ddx55, Lsm14a, Ifrd1, Mus81, Celf6, Cacng4, Ern1, Smg9, Vps54,
Gin1, Mtnd5, Eri1, Cd248, Zfand2b, Rab3d, Zmynd19, Cyb5b, Stpg1, Vps13a, Pikfyve, Cfap36, Hectd4, Tmem69, Pspc1, Gm5141, Defb42, Snx30, Eno4, Klhl2, Lyrm4, Nras, Srsf6, Ptprg, Ripor1,
Eva1c, Spg21, Mkln1, Epha7, Cdc42se1, Cckbr, Hexd, Zfp207, Mpc1, Serhl, Tmem120a, Vldlr, Akna, Mapk9, Ngly1, Immp2l, Relt, Arpc5l, Sgf29, Ap2m1, Vim, Rbfox3, Actr3, Zfp773, Acadm,
Eed, Trp53bp1, Abhd8, Timm50, Tmem86a, Dcaf7, Cbarp, Eid2, 4930503L19Rik, Carm1, Epha2, Ptpn4, Specc1, Ptbp3, Optc, Cish, Ptpn12, Srxn1, Ercc1, Dpm2, Pdlim5, Ric3, Abcc10, Chst15, Gm10644,
Capza1, Dcaf17, Ndufa1, Mrpl3, Tnpo2, Svop, Arhgef1, Ssbp3, Nsun5, Ctcf, Vti1b, Brme1, Tmem131l, Eif6, Ankrd28, Ss18l1, Tprkb, Lss, Fra10ac1, Gm26965, Bag2, Fbxl3, Pdcd6, Slc17a5, Cdk19,
Stag1, Mc3r, U2af2, Hmgcr, Pkd2, Slc2a9, Kcnq2, Mybbp1a, Naa20, Ttc13, Med16, Ppp3cc, Drc8, Ak8, Anapc16, Rps9, Tssc4, Puf60, Mknk1, Gm28041, Trhde, Pbx3, Csrnp2, L1cam, Selenof,
Tnrc6a, Cenpv, Cxxc1, Snrnp48, Exosc5, Gm42957, Hcfc1, Zc3h6, Oga, Bcat1, Lpcat1, Katnbl1, Ppcs, Paqr9, Layn, Vsig10, Atg4d, Gpc4, Atp6v1g1, Smap1, Mgat4b, Zfp346, Scrn1, Ell, Txndc11,
Zfp960, Dpp7, Gys1, Cib2, Commd2, Cpeb2, Ppif, C2cd3, Tomm22, Mtmr10, Fam50a, Vipas39, Nebl, Ube2d2a, Enah, Ssr4, Man2a2, Rpl11, Pla2g6, Mettl4, Gatm, Nectin2, Uso1, Stt3a, Myh10,
Prpf8, Agfg1, Kcnn2, Rad54b, Tbca, Prelid3b, 3110070M22Rik, Adprs, Dennd1b, Eci1, Tshz2, Psat1, Qpctl, 6820408C15Rik, Tubb4b, Ptdss2, Zfp354c, Inka2, Epha1, Vma22, Mier3, Dtwd1, Epha3, Ccnjl, Tbxas1,
Idua, Pcna, Tex14, Prdm16, Pxk, Sf3a3, Plekha1, Tbkbp1, Plagl2, Rsu1, Slc25a35, Gm20503, Chchd2, Hacd3, Fbxo45, Psmd8, Sfmbt1, Cd276, Scgb1c1, Rbm17, Morc3, Sfswap, Gpc5, Mef2d, Gsto2,
Ptk2, Kat6b, Trib3, Mak16, Ubxn2a, Ccdc61, Sp3, Eif3j1, Atp6v1d, Tmem201, Tmem184b, Fam43a, Skap2, Rad50, Spink10, Lgi3, Rsrc2, Sgk1, Marchf7, Prkaca, Pnpla2, Cyb5r1, Ryr2, Rps5, Zfp358,
Asf1a, Jak1, H2bc14, Htra2, Polg2, Trpv2, Nr1h2, Cdk2, 4833439L19Rik, Runx1t1, Shfl, Maskbp3, Dolk, Fbxo8, Fmnl3, Lhx1, Dnaaf10, Lrp12, Samd1, Mblac2, Ippk, Zfp36, Tcf12, Twnk, Adrb2,
Nsg1, Stk11ip, Lrrc75a, Diras1, Oxnad1, Kcnc4, Cdk9, Rpl37a, Syt7, Nme6, Map3k1, Trim65, Kansl1, Nanp, Seh1l, Erc1, Lcorl, Tmem191, Serp1, Cuta, Prxl2c, Tarbp2, Gamt, Lrch4, Spsb3,
Sypl2, Atp6ap1, Sf1, Gmnn, Fbxl20, Cd82, Bcs1l, Nek6, Pde3b, Ckap2, Tpd52l1, Grwd1, Noc2l, Oard1, Lancl1, Abraxas2, Suds3, Dip2a, Skic3, Kntc1, Thnsl1, Pip4p2, Fastk, Ints5, Mfap1a,
Kdm3a, Slc43a2, Ktn1, Slc61a1, Fbxo38, Bco2, Map1lc3a, Rcor3, Hcfc2, Moap1, Akt2, Rpp25, Msh3, Hipk2, Enpp4, Slc25a51, Akt1, Slitrk1, Sart3, Klf7, Cct6b, Zbtb20, Slc25a22, Rnf170, Agap1,
Pcbp3, Ndrg4, Psmg3, Paip1, Wdr62, Fam219b, Lrrc59, Atp6v0a1, Dnaaf1, Etfrf1, Rps27a, Bloc1s2, Blzf1, Zfp160, Gba1, Sfxn3, Map1lc3b, Magt1, Dusp2, Pex7, Cald1, Ube2s, Coro1c, Pnrc1, Rdh5,
Tcf7, Ube2n, Paip2, Bin3, Map3k7, Pym1, Gnpda2, Smchd1, Nprl2, Abca3, Tmem240, Kmt2e, Psmb2, Cyb5r3, Xrcc1, Btbd10, Lmtk3, Prkcsh, Tshr, Naca, Ccnyl1, Ttc34, Polr3a, Arfgap3, Jmjd4,
Ace, Nova2, Ankrd27, Rpl17, Slc5a3, Aatf, Ankmy2, Arl8a, Cenpe, Mcat, Larp1, Ush1g, Arl3, Rad51b, Ttc38, Ino80d, Ankle1, Mblac1, Chchd5, Ppp4r2, Chchd7, Trmt13, Zfp799, Rasl10b, Xrcc2,
Pithd1, Ccnl2, Fbxl19, Eef1akmt4, Ppip5k2, Dap3, Midn, Baz1b, Ipcef1, Kctd6, Frrs1l, Pou6f1, Dnaja3, Elfn2, Pik3cb, Rap1gds1, Otulin, Usp34, Rfx3, Maea, Sdhaf2, Wdr5, Herc4, Arhgef15, Cep78,
Klhdc8a, Efcab11, Cenpf, Traf4, Ccdc12, Phactr1, Reep3, Tbcel, Zbtb1, Tax1bp1, Mtch1, Appbp2, Knop1, Ttc19, Kmt2a, Mterf3, Pdlim1, Ift46, Rbm43, Stat6, Lrfn5, Zfp146, Khdrbs3, Ccdc122, Setmar,
Dimt1, Nrg4, Adgrl2, Nup50, Psmc5, Gramd1b, Mcee, Cyren, Gm44503, Zcwpw1, Ap4m1, Atosb, Slx4, Phka1, Brd4, Anapc7, Ccnl1, Kif9, Gpr27, Pdcd5, Nfkbia, Wdr91, Nr2c2ap, Tgfb1, Sema3b,
Pwp2, Slx4ip, Wnt5a, Zfp995, Bms1, Tyw5, Plxnc1, Spred1, Htra1, Atp2b4, Cdca4, Actb, Ncln, Eef1akmt3, Galnt13, Magi1, Zfp260, Crlf2, Gtpbp8, Rassf4, Dcaf12, Kdm4a, Rngtt, Tor1aip2, Zfp174,
Ube2e2, Cpsf2, 4933427D14Rik, Pgpep1, Tmem14a, Hr, Ap5z1, Vmac, Pbld1, Prkce, Vamp4, Gdi2, Prpf40a, Abhd5, Ints4, Gpx4, Tspan2, H1f10, Ccdc149, Harbi1, Usp21, Hif1a, Thoc1, Mia2, Alg2,
Zbtb26, Lbhd1, Ormdl1, Rapgef3, Lrp10, Safb, Lrp6, Pafah1b2, Rnf185, Dot1l, Kti12, Mief1, Emd, Taf4, Phyhipl, Jpt2, Npat, Cdkl1, Fam184a, Lcmt2, Plaa, Rpf2, Mrpl2, Vps18, Igbp1,
Ddx1, Wdr41, Ccdc34, Taf3, Vac14, Klhl7, Mob1a, Poln, Hspbp1, Dpyd, Cryzl1, Ankef1, Sertad2, Plk5, Foxq1, Gpc6, Slc39a11, Snx25, Polr1a, Ptov1, Zfand4, Fuom, Psma2, Dlk2, Pomp,
Abce1, Blvra, Arhgef4, Dync1i2, Mrpl41, Hgs, Hfe, Tomm34, Sephs2, Hook1, Cnot1, Cep55, Glcci1, Atcay, B4galt4, Wipf1, Knl1, Adnp2, Ddb2, Shroom1, Vps45, Zfp236, Bbx, Taf9b, Mrrf,
Arfgef3, Arhgap35, Hhat, Slc40a1, Mrpl35, Cbs, Fam161a, Acbd3, Anxa11, Fryl, Adarb1, Zyx, Mphosph10, Gclm, Fntb, Naa60, Fam98a, Akap10, Thy1, Clns1a, Fam110a, Pex16, Phactr3, Hspa9, Mag,
Tpm3, Slc36a4, Hemk2, Cyb561d2, Tbc1d13, Ttll13, Tbl3, Fbxo30, Fkbp10, Tatdn2, Pafah2, Tspyl4, Hectd2, Cyb5r4, Aco2, Stip1, Fat1, Ccnk, Uros, Snapc4, Sf3b4, Teddm2, Wdr74, Paics, Canx,
Rbm12, Hdlbp, Prkab2, Rb1cc1, Wdr12, Coro6, Lxn, Ttc28, Cdv3, Gjc1, Nfx1, Elf3, Ndufaf8, Wnt7a, Ubac1, Gpbp1l1, Ddx10, Zdhhc17, Zfpm1, Mns1, Polr3b, Casp9, Zfp748, Zfp93, Rorc,
Ebna1bp2, Ift25, Wasf1, Stx7, Snrpe, Recql, H2az2, Nin, Ppp1r7, Ccdc88c, Cipc, Itga3, Espl1, Prkcz, Nmt1, Lin54, Lin52, Btbd8, Impa1, Clint1, Enox1, Kctd18, Kdm4c, Brms1, Ttc32,
Fam72a, Smim10l1, Mlf2, Tbc1d10b, Zbtb25, Rab10, Taf12, Rufy1, Fam76a, Setx, Ostf1, Il16, Ldlr, Scn1a, Aste1, Psrc1, Mcf2l, Rbm12b1, Zswim1, Troap, Lamtor1, Rab2a, Ahctf1, Spata1, Gnpnat1,
Srr, Mbip, Cfap44, Uchl3, Nab1, Ddx19b, Zbtb9, Grip1, Use1, Trmt10c, Wdr24, Ccdc148, Zc3h13, Alas1, Macrod2, Ercc6l2, Smad9, Stx8, Sra1, Zmat4, Znhit3, Mdm2, Acp1, Mad1l1, Mcm7,
Cd1d1, Atp6v0e, Cnbd2, Wdr45, Usf3, Cdadc1, Tanc2, Scrib, Cfap298, Birc2, Wdr76, Prr13, Cpsf6, Tut1, Rab23, Rusf1, H1f1, Actn3, Chmp2b, H2ac6, Akip1, Hsd3b7, Dnai2, Edrf1, Dnajc6,
Lmo7, Uvssa, Oip5, Pdss2, Peli1, Zfp85, Mea1, Iqcj, Nsun7, Wdr13, Rbm47, Enoph1, Cklf, Snu13, Npepps, Trub2, Ppp2r5b, Btg2, Bysl, Kifc3, Rfxank, Pbld2, Fundc1, Syce2, Smurf2,
Zfp275, Lztr1, Kctd7, Pea15a, Numbl, Cdc16, Zscan26, Rps6ka3, Hbs1l, Csnk1a1, Tnip1, Fh1, Cct8, Gm28043, Nudt13, H3c1, Gtf2h2, Sec61g, Srcap, Homer1, Nek9, Lamp2, Ppp1r21, Znhit1, Hnrnpu,
Nat8l, Mitd1, Wwp1, Uimc1, Vps53, Yeats2, C2cd2l, Triobp, Eif2ak3, Eps15, Plcl1, Snapc1, Smad2, Spag5, Slc46a3, Zfp113, Pigw, Prelid3a, Vstm5, Zfp551, Lrrc56, Atf1, Fancg, Sdhc, Tcaim,
Ddx23, Mrps22, Mapre3, Hps4, Rpl34, Alkbh6, Rnf41, Itprip, Ppp2cb, Slc35g1, Eme2, Pck2, Gbe1, Ccny, Zfand3, Zbtb17, Adat3, Pacsin3, Rpap1, Dhodh, Sh2d6, Irf1, Sntg2, Zranb1, Filip1,
Hdgfl3, Zfp91, Maf1, Cand1, Pcgf3, Prdm8, Ppm1h, Rpl36a, Borcs6, Rps23, Toe1, Traf5, Tepsin, Prcd, Rps11, Pik3r2, Mrpl32, Macir, Timm8a1, Mterf2, Mest, Hspa14, Rab5a, Srebf1, Tmem164,
Wrn, Ankrd44, Rft1, Klhdc8b, Ice2, Cars1, Npm1, Kcnc2, Usp15, Syne1, Zfp61, Atg16l1, Ssbp4, Lypla1, Vrk3, Ebf1, Septin7, Cul2, Ppp1r37, Wiz, Gm6658, Rspry1, Gnb4, Itsn1, Pts,
Nln, Agk, Lrp11, Selenot, Nphp1, Nol6, Nus1, Sec14l1, Rnaseh2a, Msrb1, Polr1c, Selenbp1, H2ax, Anapc2, Uba1, Ctnnd1, Ubqln2, Ebf4, Vps37a, Ppp1r9a, Fbxo16, Plag1, Xrn2, Tpx2, Haus8,
Rab15, Otub2, Flt3l, Zfp180, Idh3b, Tor1a, Fbrsl1, Kcng3, Prdx5, Ap3m2, Tmie, Dysf, Mroh5, Rad18, Map1a, Septin2, Sdr42e1, Mapk1, Disp2, Cabyr, Ldb1, Ssh2, Mrpl48, Lmo4, Usp19,
Cdk13, Cfap20dc, Ywhag, Eif2s3x, Npcd, Jrk, B3galt1, Rabep2, Wrnip1, Psen2, Parpbp, Utp14a, Usp48, Tspan31, Bbof1, Sobp, Lsm5, Arhgef6, Sec24d, Utp11, Gnaq, Rab27a, Tpr, Rtl8b, Zfp637,
Zmynd11, Acot12, Lamp5, Adss1, Fam120c, Cdkn2c, Srf, Mapre1, Zfp429, Ak6, Dmwd, Chrm3, Lrrtm1, Cdc42ep2, Urb2, Utp15, Cited1, Zfp282, Sec22c, Ccdc71, Exoc8, Cep104, Pdpk1, Elmo1, Hyi,
Gpkow, Helb, Sik2, Mroh1, Gm7008, Rhpn1, Wasf2, Nudt19, Naa25, Cers2, Pth1r, Mcur1, Anapc5, Stkld1, Pafah1b3, Ppm1b, Rfc3, Rom1, Ikbkb, Hnrnpk, Ints2, Fuca2, Eea1, Pan3, Ist1,
Elmo2, Tmem132d, Pygo2, Ptcd1, Hectd1, Ddx42, Slc12a6, Gm20403, Ttc33, Prmt8, Zfp971, Gm9922, Samd13, Slc35e3, Ptpa, Snrpa, Lta4h, Iqank1, Cry1, Tmem120b, Pkp2, Dstyk, Lins1, Tal1, Tvp23a,
Cryz, Sel1l3, Vps33b, C1galt1c1, Ubxn4, Vps72, Fndc3b, Xntrpc, Ndufs3, Tram2, Slc46a1, Hsp90b1, Gmfg, Ctsh, Pabir1, Acaca, Exoc3, Kpna3, Tmem267, Hes1, Mme, Ptges, Rbm48, Tatdn1, Slitrk3,
Gtf2h3, 4930404H24Rik, Arsk, Gpr107, Hinfp, Gm9776, Ubap2, Pkdrej, Mtif3, Slc6a9, Inpp4a, Clk2, Abracl, Thap12, Lgals3bp, Cacna1c, Fnta, Akirin2, Gtpbp2, Cox19, Ash2l, Mdh1, Mtnap1, Ddx46, Lmf1,
Khdrbs2, Ip6k2, Zpbp2, Fam53b, Klhl23, Tmem101, Ca13, Dhrs11, Slc35a2, Slx1b, Baiap2, Nudt16, Xxylt1, Cacna1e, Psmf1, Abhd10, Sh3gl3, Bdnf, Cox7a2l, Spopl, Ccar2, Hnrnpa0, Slc68a2, Spag9, Egr2,
Zkscan8, Ccdc18, Zbtb37, Slc39a10, Elovl4, Abhd17c, Sucla2, Eln, Cdip1, Kansl3, Gm20661, Rhot1, Fzd6, Rpap3, Rnf7, Pja2, Stk32c, Psmb3, Slc16a1, Epha4, Rubcn, Ndufs2, Grm7, Eif2b4, Mpp3,
Scmh1, Grpel2, Pigq, Cluh, 6430548M08Rik, Ubxn6, Slc25a53, Ipo11, Ncoa4, Rab7, Mllt10, Isy1, Usp10, Tchp, Ddx41, Nsd3, Ints3, Entpd3, Mrps14, Wls, Dido1, Cad, Adrm1, Pyurf, Papola,
Gdi1, Atg101, Exoc7, Pdgfa, Mapkbp1, Ttf1, Tsnaxip1, Gm10722, Slc16a9, Nf2, Hspe1, Sox1, Grm1, Exph5, Akr1e1, C8g, Tbl1x, Rrp7a, Ubxn11, Mettl16, Grk2, Ighmbp2, Pick1, Sde2, Bloc1s5,
Suv39h1, Gck, Psmd9, Vps8, Ntaq1, Kifbp, Fancm, Arid4a, Denr, Ttll12, Sphk2, Ctbp2, Elp6, E2f1, Mtmr7, Slc39a9, Med13, Slc38a1, Trir, Dcp1a, Ncstn, Cngb1, Ccdc17, Kbtbd12, Pnkp,
Zfp26, Zbtb18, Cstf3, Chadl, Il1rapl1, Manf, Elfn1, Snrnp27, E2f3, Prps1l3, Fstl1, Lrrk1, Lpin3, Gprc5b, Ferry3, Arhgap1, Rexo4, Kxd1, Tlr5, Cdc42ep3, Klhl4, Fbxl7, Iars1, G6pc3, Sptan1,
Ppib, Atp8a1, Morf4l1, Zdhhc5, Efr3a, Plcb4, Arel1, Thra, Cul1, Crat, Clp1, Zfp457, Mcam, Nat9, Dpysl2, Sdha, Rpl24, Rab3a, Etf1, Slbp, Mettl21a, Kat7, Prn, Epn2, Hint3,
Cdca2, Cbfb, Exosc7, Pid1, Hic2, Heatr6, Ston1, Pms1, Slc33a2, St7, Slpi, Acbd5, Pfkm, Srgn, H1f4, Matn3, Slc38a10, Dus1l, Pag1, Ubox5, Mpzl3, Rasl11a, Acaa2, Lamtor5, B4gat1,
Thbs1, Creb3l2, Plcxd2, Camk2n2, Mtnd1, Sox12, Dhcr7, Tex264, Filip1l, Abitram, Rimklb, Rreb1, Srcin1, Slc25a5, Afg3l1, Eaf2, Dna2, Mycl, Tmtc2, Vcf2, Frmd4a, Grcc10, Zfp386, Bag5, Acly,
Lpcat4, Atp6ap2, Ttyh3, Gm10447, Dapk3, Tmem132c, Poc1b, Plxna3, Sh3bp2, Gins1, Ndufab1, Aamdc, Rgs3, Taf4b, Lsm3, Prdm2, Naa50, Fam241b, B4galt5, Spindoc, Pemt, E2f4, Erp44, Sack1h, Osbpl5,
Chd7, Cfap52, Trappc8, Gm20696, Il3ra, Sp2, Bmi1, Mrgbp, Ankzf1, Klhl3, Swt1, Gpatch1, Nkiras1, Rac1, Repin1, Eif2b1, Mapkapk5, Elob, Ric8b, Dbi, Enpp2, Septin6, Tmem39a, Irak3, Ccdc59,
Mettl17, Col1a1, Nufip1, Slmap, Strn3, Oma1, Cep95, Lamtor4, Crybg2, Pcbp2, Med20, Adsl, Camkk2, Mul1, Ilk, Cercam, Vps13c, Mrps15, Pcm1, Cfdp1, Evl, Wac, Fdx2, Igsf3, Psme2,
Fermt2, Bsg, Septin10, Tubd1, Mindy2, 2610021A01Rik, Rab40c, Fnip1, Dus4l, Mgat1, Tdrkh, Efhd2, Ankle2, Pign, Khsrp, Nfya, Cfap61, Mysm1, Hjurp, Samtor, Vapb, Gpr75, Snx1, Cysrt1, Map3k14,
Dnaja1, Rell1, Gipc2, Fgfr2, Asap1, Tmem68, Gle1, Jtb, Nop14, Slc25a43, Fosl2, Nrep, Nxf1, Nfyb, Pkn3, Vps13b, Tmem178, Mpzl1, Tfe3, Ccdc13, Kif11, Msmo1, Ufsp1, Lrch1, Erp29,
Capn15, Kcnj2, Tmem161a, D3Ertd751e, Ndufaf1, Nfe2l1, Cerkl, Ndst4, Pdk3, Nphp4, Maged2, Chl1, Mmab, Kcnip4, Gpd1l, Fadd, Vtn, Zfp940, Smyd2, Natd1, Barhl1, Tjap1, Ghdc, Cul5, Cep63,
Mospd3, Rusc2, Csgalnact1, Ssrp1, Atf7, Ptpn23, Spdya, Rrp36, Zfp605, Arid3a, Lrrfip1, Eno1, Man1c1, Slc22a17, Fbxo47, Wbp4, Fam161b, Lrpap1, Sun1, Cdh7, Mecr, Aftph, Jmjd8, Trio, Pum3
